# Arterial Occlusive Diseases

Organism: Homo sapiens
Source: DisGeNET, all sources
Class: Disease or Syndrome

Score 0.3 or more (3):
- PLAT (plasminogen activator, tissue type)
- PLAU (plasminogen activator, urokinase)
- ZC3H12A (zinc finger CCCH-type containing 12A)

Score 0.1 to 0.3 (3):
- MSTN (myostatin)
- ITGB3 (integrin subunit beta 3)
- SELL (selectin L)

Score below 0.1, mostly text-mined (29):
CBS MTHFR F2 F5 VEGFA LOC102724560 ADM STS CCR5 CRP EFNA5 ELN F3 F8 ICAM1 IGF2R MMP9 NNMT PPARA RASGRF1 SOS1 TFPI TLR2 TLR4 TNFRSF1B
TP53 NOD2 MIR143 MIR21

UMLS: C0003838
